Gene set: GOBP_LOCOMOTORY_BEHAVIOR
Species: Homo sapiens
Database: MSigDB 2026.2.Hs, GO biological process
Description: locomotory behavior
Exact source: GO:0007626

Members (83):
- STRN (striatin)
- GRIA1 (glutamate ionotropic receptor AMPA type subunit 1)
- CNTN1 (contactin 1)
- CARTPT (CART prepropeptide)
- INPP5F (inositol polyphosphate-5-phosphatase F)
- PAFAH1B1 (platelet activating factor acetylhydrolase 1b regulatory subunit 1)
- SLC30A4 (solute carrier family 30 member 4)
- GRM6 (glutamate metabotropic receptor 6)
- ZFHX3 (zinc finger homeobox 3)
- DMRT3 (doublesex and mab-3 related transcription factor 3)
- ARRB2 (arrestin beta 2)
- PUM1 (pumilio RNA binding family member 1)
- MC3R (melanocortin 3 receptor)
- PLN (phospholamban)
- DRD2 (dopamine receptor D2)
- PTEN (phosphatase and tensin homolog)
- BTBD9 (BTB domain containing 9)
- PNOC (prepronociceptin)
- NCOR1 (nuclear receptor corepressor 1)
- SEZ6L (seizure related 6 homolog like)
- GPR52 (G protein-coupled receptor 52)
- BACE1 (beta-secretase 1)
- QRFP (pyroglutamylated RFamide peptide)
- BLOC1S6 (biogenesis of lysosomal organelles complex 1 subunit 6)
- APOE (apolipoprotein E)
- TUBA1A (tubulin alpha 1a)
- DRD1 (dopamine receptor D1)
- ZNF212 (zinc finger protein 212)
- FOXA2 (forkhead box A2)
- PRKN (parkin RBR E3 ubiquitin protein ligase)
- USP2 (ubiquitin specific peptidase 2)
- TMBIM4 (transmembrane BAX inhibitor motif containing 4)
- TH (tyrosine hydroxylase)
- OTOP1 (otopetrin 1)
- ATP7A (ATPase copper transporting alpha)
- CRBN (cereblon)
- BLOC1S5 (biogenesis of lysosomal organelles complex 1 subunit 5)
- NLGN2 (neuroligin 2)
- C1QL1 (complement C1q like 1)
- KCND2 (potassium voltage-gated channel subfamily D member 2)
- PPP1R1B (protein phosphatase 1 regulatory inhibitor subunit 1B)
- EN1 (engrailed homeobox 1)
- CASP3 (caspase 3)
- ANKH (ANKH inorganic pyrophosphate transport regulator)
- CIART (circadian associated repressor of transcription)
- ATP1A2 (ATPase Na+/K+ transporting subunit alpha 2)
- GDNF (glial cell derived neurotrophic factor)
- GHSR (growth hormone secretagogue receptor)
- PENK (proenkephalin)
- SEZ6 (seizure related 6 homolog)
- DRD4 (dopamine receptor D4)
- NPY2R (neuropeptide Y receptor Y2)
- TSC1 (TSC complex subunit 1)
- EGR1 (early growth response 1)
- HTR2C (5-hydroxytryptamine receptor 2C)
- SLC1A1 (solute carrier family 1 member 1)
- OPRK1 (opioid receptor kappa 1)
- CHRNB2 (cholinergic receptor nicotinic beta 2 subunit)
- ADORA2A (adenosine A2a receptor)
- ID2 (inhibitor of DNA binding 2)
- SOD1 (superoxide dismutase 1)
- GAL (galanin and GMAP prepropeptide)
- SEZ6L2 (seizure related 6 homolog like 2)
- VPS35 (VPS35 retromer complex component)
- NTF4 (neurotrophin 4)
- NCOA2 (nuclear receptor coactivator 2)
- ABCA2 (ATP binding cassette subfamily A member 2)
- MTOR (mechanistic target of rapamycin kinase)
- RASD2 (RASD family member 2)
- APP (amyloid beta precursor protein)
- ADCY8 (adenylate cyclase 8)
- PEX13 (peroxisomal biogenesis factor 13)
- LRRK2 (leucine rich repeat kinase 2)
- DLG4 (discs large MAGUK scaffold protein 4)
- DRD3 (dopamine receptor D3)
- GRM1 (glutamate metabotropic receptor 1)
- AVP (arginine vasopressin)
- CHRNA3 (cholinergic receptor nicotinic alpha 3 subunit)
- CXCL12 (C-X-C motif chemokine ligand 12)
- MTA1 (metastasis associated 1)
- SLC6A4 (solute carrier family 6 member 4)
- HPGDS (hematopoietic prostaglandin D synthase)
- ABAT (4-aminobutyrate aminotransferase)
